# TNFRSF5/13B -> NFATC1 Signaling

Organism: Homo sapiens
Source: Enrichr library Elsevier Pathway Collection
Set type: genes taking part in a curated pathway
Resource: http://www.transgene.ru/disease-pathways/

Genes (12):
CD40, TRAF6, SRC, GSK3B, CBL, NFATC1, PDPK1, AKT1, TNFSF13, TNFSF13B, TNFRSF13B, CD40LG
